Organism: Schizosaccharomyces pombe
Source: Gene Ontology annotations
Aspect: molecular function
Evidence codes: IBA biological aspect of ancestor; IEA electronic annotation

Genes annotated directly (1):
- bmt5: enables, IEA; IBA

GO term: rRNA (uridine-N3-)-methyltransferase activity
Catalysis of the reaction: S-adenosyl-L-methionine + rRNA = S-adenosyl-L-homocysteine + rRNA containing N3-methyluridine.
Identifier: GO:0070042
Parent terms: is a N-methyltransferase activity; is a rRNA (uridine) methyltransferase activity
